Neuroblastoma
Mus musculus, miEAA, miRWalk Diseases mature

microRNAs (3):
- mmu-miR-497a-5p
- mmu-miR-210-3p
- mmu-miR-23b-3p
